Organism: Homo sapiens
Source: Human Protein Atlas

Genes (112):
SHOC1, RSPH1, RBM46, RNF212B, SPIN1, REC8, KCTD19, WBP2NL, MEI1, MSH5, PIWIL1, MEI4, MEIOSIN, MSH4, SLC26A8, TDRD1, STRA8, SYCE1, CNTD1, TEX11, DDX4, TESMIN, SMC1B, HORMAD1, ZSCAN21,
NBN, NEK2, C1orf146, DMC1, REDIC1, RBM7, PIWIL4, MND1, HORMAD2, H2AX, RAD50, RPL10L, SPATA22, CCNB3, C14orf39, SUN1, OSGIN2, TEX12, MEIOC, SYCE3, RAD21L1, BRME1, STAG3, EXD1, TOP6BL,
REC114, RAD51AP1, WEE2, ANKRD31, UTP14C, HSF5, SGO2, STAG2, FOXJ2, PRDM9, PLD6, RBBP8, SYCP2, SYCE1L, LSM14B, MNS1, RNF212, TERB1, CCNB1IP1, FOXJ3, KASH5, SMC3, EXO1, TDRD9, MCMDC2,
MEIOB, SPO11, FKBP6, CDK2, H1-8, BUB3, HFM1, SYCP1, SMC1A, PSMC3IP, SYCE2, TDRD12, BRDT, MAJIN, AURKC, SYCP3, MEIKIN, MARF1, TRIP13, MRE11, PPP2CA, ZNF318, FBXO43, SIRT2, FAM9B,
PRR19, TEX15, PIWIL3, TEX19, ASZ1, KLHDC3, YTHDC2, ZNF541, SUN2, IHO1, MAEL, PIWIL2

Gene class: Meiosis
